Organism: Homo sapiens
Source: Enrichr library BioPlex 2017
Set type: proteins that physically interact with the named protein or belong to its complex
Resource: http://bioplex.hms.harvard.edu/

Genes (14):
ANKMY2 CCL21 CSPP1 CUL3 KLHL14 KLHL20 KLHL22 KLHL28 MBIP POLR2M PPP1R21 REG4 TXNDC5 ZNRD2

Gene list: KLHL26
